MP_ABSENT_COCHLEAR_INNER_HAIR_CELLS
Mus musculus, MSigDB 2026.2.Mm, Mammalian Phenotype Ontology

absence of the single row of flask-shaped inner hair sensory cells of the organ of Corti

Exact source: MP:0004397

Members (7):
- Tmprss3 (transmembrane protease, serine 3)
- Srrm4 (serine/arginine repetitive matrix 4)
- Clrn1 (clarin 1)
- Kcne1 (potassium voltage-gated channel, Isk-related subfamily, member 1)
- Pou4f3 (POU domain, class 4, transcription factor 3)
- Slc7a14 (solute carrier family 7 (cationic amino acid transporter, y+ system), member 14)
- Col11a1 (collagen, type XI, alpha 1)
